Set: PMC9117268-41467 2022 30322 MOESM11 ESM.xls-up tumor-Symbol
Species: Homo sapiens
Database: Enrichr library Rummagene signatures
Study: PMC9117268
Set type: gene sets mined from supplementary tables of open-access papers
Resource: https://rummagene.com/

Labelled up (968):
CT45A8, GPR82, IQCN, BRCA2, NPHP1, IZUMO2, KIF3C, TUBA3D, CCDC60, NPTX1, TMEM119, CDK11A, CAMKK1, LILRA4, SYNE1, RFLNB, CHGB, ARHGDIG, KIF3A, PAPPA, CEP19, P2RX5, PTPN14, PHGDH, SIGLEC10,
CCDC74B, ANKRD23, ZSCAN5B, IFIT1B, MAP7D3, PNISR, PRKCB, NR0B1, ZNF347, LYAR, JCAD, EIF5B, SERINC5, SLC19A3, SBK1, WDR82, CYGB, TNNT2, EIF2S3, WDR62, ZNF735, GMFG, INPP5B, CDH3, CBS,
RNF19B, NOM1, ITGAL, OLAH, CAMK1D, APOBEC3D, CHAF1A, RPL7L1, GPATCH4, ITK, UPK1B, MAB21L3, CCDC69, TNNT1, MYCBP2, SLC24A1, MEIS2, CLSPN, ZNF106, STK32B, KAT6B, ULBP1, RAB3IL1, SMC2, STK10,
PSMD1, KCNMB1, KREMEN1, DLGAP1, ZNF397, PNPT1, PCSK7, PPM1N, TTC7B, PHF14, ABHD18, ERN2, SPTLC3, NDUFAF8, LRRC2, SPIB, FBXO2, AAK1, SLC4A5, FJX1, JAM3, KCNK3, TRIML2, ARID4A, DSTYK,
RNFT2, SPC24, GABPB2, KCNMA1, CEP76, BAZ2A, CHRNA5, KRT86, TNS1, SYNJ2BP, NUGGC, LIN52, IFI27L2, ATAD3A, ATP6V1E2, CT45A3, EMB, ZNF208, ANKRD54, FKBP1B, TNNI3, IFT81, POLN, UBN1, LILRA1,
ZNF585B, METTL8, ZNF551, SLFN12, FGFR1, RIPPLY3, DDX6, BAZ1A, EPHA1, EIF2S3B, BAZ1B, PURA, TTPAL, IL7R, ENTREP3, RTN4RL2, ICAM4, GFOD2, SLC38A6, GPM6A, TNRC6C, PARP11, CENPE, EHD3, CT45A6,
CD6, PROCR, APOBEC3F, SLC26A2, CABP4, KIF20B, CNDP1, IFI27, GON4L, FAM133B, DUSP18, PIK3R3, DNAJC2, APOBEC3G, FADS3, HMGB1, CASP14, RENBP, CACNA1G, DOCK10, CCDC91, KCTD12, VWCE, HYPK, ZNF169,
PAQR5, PDE1B, LCP1, CHMP3, MEF2C, SREK1, YY1AP1, IRF2BPL, RHOH, CIART, NOTCH3, ACTA2, ABI2, SPN, FAM161A, FAM229B, PHKG1, HOPX, LHCGR, ITSN2, PRPF38B, PRRX1, VASH1, IL1B, MROH7,
ADAP2, NME7, SYTL2, NAA15, FKBP5, GAMT, ZNF773, TERB1, HARBI1, KLK1, CPA4, SCAI, DNAJC5G, MYCBPAP, RDM1, AAMDC, GPRC5B, SLC51A, IFT22, OASL, SERPINB10, SAA1, ZBTB3, ZNF722, TMEM238,
WDR31, BRD9, BRF1, HSPA1L, TAGLN, NRG1, THSD7A, MAGI1, MYO6, DNAAF10, PLCB1, ANGPTL4, MIPOL1, SERF1B, MSX1, CEP43, DZIP3, CSF2RA, CTCFL, NCKAP1L, GNG2, CDH4, SPI1, RERG, RAC2,
TLCD3B, CEBPB, ZNF419, BORCS8, GKAP1, MYO15A, TMEM192, EIF5A2, DACT3, ANXA6, FAAP24, UBE3D, NCMAP, PTPN13, RIMS2, PITPNM3, P2RY6, KCNJ5, DIAPH3, GNGT2, CABYR, ZSCAN18, DPF1, RPP14, COX6B2,
SERF1A, NPR3, ELMOD1, NKAPD1, CT45A7, CYP1B1, TUBD1, IFT38, HOMER2, SMAD1, NCOR1, ARSG, SLC11A1, ENTPD1, ATRX, MCAM, MIGA1, PLCXD1, CWC25, ZNF606, MACF1, PALM3, PTMS, ZNF99, LILRA2,
PLEKHO1, TMEM120B, SRSF11, RFX4, LILRB5, C5AR1, B3GALNT2, UGT1A1, CD22, ZCCHC3, LYRM7, TIPE1, UBXN7, RASGEF1B, CEP152, CYP2C9, REEP2, AREG, DCN, ADD2, RBM25, PRR19, SMC6, DRC3, FCER1G,
MTO1, PLIN5, ALPK1, SHROOM4, KCTD19, RPL10L, ORAI1, ADAM23, BRCA1, KCNJ6, MYO1F, TMEM45A, MNS1, TAF3, CIP2A, SLC2A6, GLTP, GREB1, RAB11FIP4, ZBTB8A, ZC3H13, NSRP1, PCYT1B, PARD3B, HYKK,
HOXD3, SBF2, TFDP2, TNFSF13B, DMRTC1, LPAR2, CSMD1, ROCK1, TUBB2B, CES1P1, CCDC13, ATP5MGL, GFRAL, ATP5MG, PGPEP1, IL6R, METTL2B, CTU1, LILRA6, ST3GAL1, TMEM98, CCDC15, FLI1, SLC4A1AP, SLF1,
FAM216A, PLAC8, GNB4, DBP, CEP164, FAM217B, HOXB13, METTL2A, FERMT3, ZEB1, CCAR1, PLA2G4C, POU2AF1, CCDC34, MRPS5, SNX29P2, DNAI4, FUT2, MT-ATP8, CCBE1, DAW1, CXCL12, IL27RA, OPA3, HSCB,
SKA1, LETM2, CHRNB1, CFAP70, PBRM1, CCDC74A, UCN2, LY6K, GSTO2, SLC25A21, SLC68A1, PHACTR4, MYH14, TMEM213, CACNA1F, GPC1, SPOCK1, BRD2, SLTM, ACTG2, CRX, ADAMTSL3, POU3F4, ELMO1, TMEM158,
GNG4, HVCN1, CT45A2, AKAP9, DHODH, FOSL1, HMGN5, BAZ2B, TYMP, SMARCA4, DHRS2, RRAD, ADIPOQ, TMEM160, ZRSR2P1, PNLIPRP1, PNPLA5, CACNG7, STAP2, SHISA9, CHN2, NOP58, FHL1, ORAI2, LUC7L3,
LSP1, SCYL3, MSRB3, HCK, H6PD, CFAP221, CLIP1, GPATCH11, BDP1, PPP2R2C, OLFM1, KCNJ14, MAP4K4, PIF1, CFP, IGFBP5, SERPINE1, IFIT3, FEZF2, PRR11, FLT3LG, XKR4, CFAP74, RASL10B, CAMK1,
SLC47A2, RAB13, PIWIL2, NIPAL4, TCF4, SOX4, ZNF483, SMCR8, CENPL, NEK10, HINFP, ULBP2, IKBKG, TUB, DMRTC1B, CSF3R, A1BG, CT45A1, KLRG1, ULBP3, DNAJC18, QPRT, GALNT13, ANK2, CHAF1B,
ARID3A, ATP1A3, FUT2BP, NMNAT1, CALD1, SH2D6, UBXN4, AK9, GTF2IRD2B, KCNE1, BCL2A1, KCNJ3, PELP1, IFIT1, CCDC40, SLC43A2, NEIL1, TCEANC, ZNF160, PRKCH, WDR43, SLC14A2, ZNF107, CEP290, CBX6,
PUS10, MX2, MYL9, MED19, CYP46A1, MAST1, SLC25A45, L2HGDH, MAGI2, NRDE2, SLC22A25, FBXW7, ABL2, RAB29, BRSK1, RNF103-CHMP3, ZNF679, FAM228B, GALNT14, AVIL, NCF1C, LRRIQ1, CCDC88A, LILRB1, PLEKHH2,
INA, LTB, LRTM1, ARID4B, NMT2, IMMP1L, ATAD3C, MAP3K9, MYO10, ZSCAN5A, AKT3, HLA-DOA, CPT1C, CEP112, FUT8, ZBTB4, XPNPEP3, AR, APBA2, TBX3, BRSK2, HAMP, DHX33, CRMP1, ZNF729,
HEG1, ZEB2, SCRG1, MIXL1, PSMB9, TVP23B, LMOD3, PDK4, RBFOX3, HAVCR1, TNRC6B, H3C13, CAVIN1, CPM, CPEB1, LRRN4CL, IL11, GPC2, TMEM116, SLFN12L, SOCS3, GARIN1A, GXYLT1, LIN7B, CCL5,
ACTC1, CD82, TVP23C, CTSW, PRDX2, C2, COL7A1, ICA1L, MYH11, BPTF, CHD6, KCNK6, TTF2, NUDT10, INIP, CNN1, CT45A9, SERAC1, MYH3, ABCB9, FTMT, SLC7A14, MT-ND3, SP140L, FLVCR1,
H2AC25, TNFSF14, KANK2, CFAP157, PADI2, POLR3G, EMX2, SAA2, SLC47A1, KCNE4, MINAR2, SIGLEC11, PPM1K, UPF3B, TBC1D32, ACBD7, CCDC85B, SGK3, NXPE3, MR1, H3C15, PDP2, FBXW10, SOWAHC, TECPR1,
MAP9, CD300E, ART3, TSLIG3C, CLMP, FADS6, RBMS3, WBP2NL, ZNF486, GPSM3, APLP1, MAP7D2, CD163, HES2, NXN, ZNF91, SLFN11, SIGLEC16, PHYHD1, FBXL18, FAABTP, LRRC69, MAFB, LSAMP, GPR85,
APC2, FFAR2, DDX18, RBM20, PEAK1, MARCHF4, SP140, CACNG8, FSD1, TEX101, KLRK1, ZSWIM9, PROX1, FAM184B, COG8, SCIMP, INHBB, CCDC191, LOXL2, FAM47E, TTC28, MDGA1, IFI27L1, KMT2B, TNPO3,
TMEM106A, PTGIR, CCDC150, CLGN, RCSD1, TUBA3C, ARMC9, POLR1G, SRRM1, ANKRD11, COTL1, PTPN7, ZNFX1, LAT, ZNF585A, SRGAP3, CALB2, MPP1, MMS22L, SOCS7, TMEM266, PLCE1, HIPK2, HIP1, CES1,
SYNM, TMEM176A, PRSS27, FAM221B, SEMA6B, KNOP1, KDM5A, SLC3A1, FBXO24, USHBP1, ERCC4, RNF214, GTF2IRD2, ACAP1, CCDC142, RAB3B, DNASE1, FMNL1, AICDA, NIBAN3, CKAP2L, TACC1, HECW1, CFAP251, DDX27,
SLC25A37, DDX55, NLRP12, RPS6KA5, ACP7, RNF157, ZSCAN5C, CCDC88B, DDX52, MECOM, FBXO27, APOBEC3H, GJC1, GMEB1, NIBAN1, MOSPD2, PIK3AP1, CHD4, CT45A5, THOC2, USE1, MYH7B, HOMER1, UNC13A, IRF1,
DUOX1, DENND2A, IFIT2, NFKBIB, PRRC2C, NUPR1, ISG15, LCP2, GAS7, KIAA1328, MTAP, ALDH8A1, TTLL10, SIM2, GPR155, BOD1L1, DYNC2I1, CYP2C18, WDR70, DOC2A, SPATS2, NEB, STXBP6, ZNF665, ZFP42,
ARHGAP8, FAM133A, LILRA3, IFNL2, BTBD19, FGF23, ETFBKMT, RGS2, RPAP2, ASGR1, ARHGDIB, CNKSR3, METTL16, INTU, SLFN13, TXK, SWSAP1, NCF4, NUDT11, PHLDB1, APOC1, EIF2AK4, FYB1, NEXN, EXOC3L2,
CASTOR2, CRISPLD2, ARNT2, SLC35E3, ROR1, PLCXD3, UGT2A1, ZYG11B, PKD2L2, FAM47E-STBD1, LRRC27, SLC12A5, C8orf44-SGK3, XAF1, IFNL1, TRIM9, CDK11B, IFNL3, BRD4, HCLS1, HOXC8, SYP, STPG1, DIO2, OBSCN,
STMND1, PSAT1, RBP1, MEIOC, FRMPD1, CWF19L2, CELF5, ZSCAN5DP, RNASEH1, DNMT1, PROSER3, BRI3BP, CASTOR3P, IBA57, DUSP7, ANKRD26, SCLY, TMEM190, UPF2, NCF1B, AGBL2, C1QL4, PCLO, MAP1B, CXCL14,
TCF25, FBXW10B, SMYD4, MX1, RAB42, TBC1D8B, VSTM4, KLC3, CSPP1, NME6, ELN, WAS, SLITRK4, ADAMTS4, CCDC18, FYN, KLRC4-KLRK1, CORO1A, ALOX5AP, HPN, LIMD2, BUB1, H3C14, MMACHC, LILRB2,
TARM1, GSTM3, AIF1, HYCC2, PER1, APOBEC3B, BCAT1, COMP, MCTP1, ABCF1, MTHFR, ZNF506, NEMF, USP29, CCDC30, TMEM145, SAMHD1, MYLK3, TVP23C-CDRT4, ARHGEF15, CYP2C19, ATP8B2, FRG1, GTSE1, RHCG,
KCNA7, IRF8, DDX46, SNX29, CA8, ZRSR2, DDX10, CACNA1D, BUD23, PDZD7, MAP4K1, LRCH3, CT45A10, MYT1L, MILR1, NEUROD2, NEK8, PDE4C, ARSI, LST1, SLC4A8, EFCAB11, DRC9, ATAD3B, SLC22A10,
VMA12, SGO2, NOS1, PCDH9, NEK1, TTLL7, PBX4, ESF1, NCF1, USP8, MCOLN2, WIPF2, SP110, SLC22A9, NAV3, CYTH4, NAIF1, RASGRP3
